# abnormal cholinergic neuron morphology

Organism: Mus musculus
Source: Mouse Genome Informatics, Mammalian Phenotype annotations of single-gene genotypes

any structural anomaly of the neurons that utilize acetylcholine as a neurotransmitter, including include alpha-motor neurons of the spinal cord, cranial nerves innervating skeletal muscle, preganglionic sympathetic and postganglionic parasympathetic neurons

Genes whose perturbation gives this phenotype (10):
- Egr3 (early growth response 3): Egr3<tm1Jmi>/Egr3<tm1Jmi> PMID:19954518
- Otc (ornithine transcarbamylase): Otc<spf>/Y PMID:7816342
- Sorl1 (sortilin-related receptor, LDLR class A repeats-containing): Sorl1<tm1Tew>/Sorl1<tm1Tew> PMID:22986780
- Lmna (lamin A): Lmna<tm11Lgf>/Lmna<+> PMID:25652409
- Lhx8 (LIM homeobox protein 8): Lhx8<tm1Lmgd>/Lhx8<tm1Lmgd> PMID:12855770; Lhx8<tm1Awan>/Lhx8<tm1Awan> PMID:15217369; Lhx8<tm1Vpa>/Lhx8<tm1Vpa> PMID:15978004
- Ngf (nerve growth factor): Ngf<tm1(NGF*)Cat>/Ngf<tm1(NGF*)Cat> PMID:30612733; Ngf<tm1Gne>/Ngf<+> PMID:31685654
- Ngfr (nerve growth factor receptor (TNFR superfamily, member 16)): Ngfr<tm1Jae>/Ngfr<tm1Jae> PMID:10762318
- Acvrl1 (activin A receptor, type II-like 1): Acvrl1<tm1Enl>/Acvrl1<+> PMID:26398936
- Arx (aristaless related homeobox): Arx<tm3Kki>/Y PMID:19605412; Arx<tm4Kki>/Y PMID:19605412
- Ntrk1 (neurotrophic tyrosine kinase, receptor, type 1): Ntrk1<tm1Bbd>/Ntrk1<tm1Bbd> PMID:8145823

Further genes annotated to more specific terms (1):
Gdnf

Identifier: MP:0001038
Parent terms: is a abnormal neuron morphology
Child terms with annotated genes: abnormal enteric cholinergic neuron morphology (1)
